autosomal dominant tubulointerstitial kidney disease 5
Rattus norvegicus, Rat Genome Database disease ontology annotations

An autosomal dominant tubulointerstitial kidney disease characterized by the onset of progressive chronic renal disease in the first decades of life that has material basis in heterozygous mutation in the SEC61A1 gene on chromosome 3q21.

Identifier: DOID:0061120
Synonyms: ADTKD5; familial juvenile hyperuricemic nephropathy 4; HNFJ4; HYPERURICEMIC NEPHROPATHY, FAMILIAL JUVENILE TYPE 4
Parent terms: is a autosomal dominant tubulointerstitial kidney disease
Evidence codes: ISO sequence orthology

Genes annotated directly (2):
- Abcg5 (ATP binding cassette subfamily G member 5): ISO from ClinVar PMID:25741868
- Sec61a1 (SEC61 translocon subunit alpha 1): ISO from OMIM; ISO from ClinVar PMID:25741868
